Organism: Homo sapiens
Source: Alliance of Genome Resources disease annotations
Evidence codes: IEP expression pattern

Associated genes (1):
- APOE (apolipoprotein E): marker, IEP PMID:9740234

Further genes annotated to more specific terms (4):
GPNMB, GSN, IL31RA, OSMR

Disease: primary cutaneous amyloidosis
An amyloidosis characterized by pruritus, skin scratching and by deposits of amyloid in the dermis.
Identifier: DOID:0050639
Synonyms: Amyloidosis IX; familial cutaneous lichen amyloidosis; familial lichen amyloidosis; familial primary localized cutaneous amyloidosis; PCA; primary localized cutaneous amyloidosis
Parent terms: is a Familial Amyloidosis; is a Genetic Skin Diseases
Child terms with annotated genes: Finnish type amyloidosis (1); primary localized cutaneous amyloidosis 1 (1); primary localized cutaneous amyloidosis 2 (1); primary localized cutaneous amyloidosis 3 (1)
